Gene list: PMC9192778-41467 2022 30573 MOESM3 ESM.xlsx-High Risk Pure Vs Not Pure-all Patients With 3-4 Progressor Genes Down
Species: Homo sapiens
Database: Enrichr library Rummagene signatures
Study: PMC9192778
Set type: gene sets mined from supplementary tables of open-access papers
Resource: https://rummagene.com/

Labelled down (1077):
A2M, AAGAB, ABAT, ABCC5, ABCD3, ABCG1, ABHD12, ABI1, ABLIM1, ABLIM3, ACADS, ACADSB, ACOT1, ACOT2, ACSL4, ACSS1, ACSS3, ACTB, ACTN1, ADAM15, ADAMTS15, ADAMTS2, ADAP1, ADCY1, ADCY6,
ADGRB2, ADRA2A, AEBP1, AFF3, AGPAT5, AGR2, AGR3, AK3, AKAP10, AKR7A2, AKR7A3, AKR7L, AKT2, AKT3, ALAD, ALCAM, ALDH3B2, ALDH5A1, ALDOA, AMFR, AMN1, ANK1, ANKFN1, ANKRD40, ANKS1B,
ANP32E, ANTKMT, ANTXR1, ANXA1, ANXA5, ANXA6, ANXA9, AP3M2, APBB2, APMAP, APP, AQP11, AR, ARFIP2, ARHGAP23, ARHGAP29, ARHGAP32, ARHGEF6, ARID5B, ARL1, ARL4C, ARMCX4, ARPC5, ARPP19, ARRB1,
ASCC3, ASCL1, ASH2L, ASPH, ASPNAT, ASS1, ASTN2, ATOSA, ATP11C, ATP13A2, ATP1A1, ATP2A3, ATP6AP1, ATP6V1G1, ATRNL1, ATXN2, ATXN7L3B, B4GALT3, B4GALT5, B9D1, BACE2, BAG1, BAG4, BAHCC1, BAIAP2,
BBOF1, BBS4, BCAM, BCAS1, BCL2, BCL2L13, BEX1, BEX2, BEX3, BFSP2, BICDL1, BLMH, BLOC1S1, BMPR1B, BOD1, BOD1L2, BRD8, BROX, BSG, BTF3, BTG3, C1R, C1S, C2CD5, C3,
C8orf44-SGK3, CA12, CACNA1D, CALD1, CAMK2B, CAMK2N1, CAMSAP2, CANT1, CAPN2, CAPRIN2, CASC3, CASD1, CAV2, CAVIN1, CBR4, CBX4, CCDC117, CCDC126, CCDC170, CCDC183, CCDC24, CCDC34, CCDC40, CCDC57, CCDC71L,
CCDC74A, CCDC74B, CCDC80, CCN1, CCN2, CCND1, CCND2, CCNO, CCT3, CCZ1, CCZ1B, CD24, CD82, CDC73, CDH7, CDHR3, CDIPT, CDK17, CDKN1C, CDON, CEBPB, CELSR1, CEP170, CERS6, CFAP70,
CFI, CGN, CGNL1, CHCHD5, CHD7, CHDH, CHML, CHPT1, CIAO3, CIPC, CISD3, CITED2, CLDN23, CLGN, CLSTN2, CMBL, CNNM3, COASY, COL18A1, COL1A1, COL1A2, COL27A1, COL6A1, COL9A2, COMMD3,
COMT, COP1, COPRS, COPS9, COPZ1, COQ5, COQ7, CORO1C, COX6A1, COX6C, CP, CPT1B, CRACDL, CREBL2, CRIM1, CRIP1, CRY1, CRYBB2, CST3, CST9, CST9L, CST9LP1, CX3CL1, CXXC5, CYB5D1,
CYB5D2, CYP4B1, CYP4F22, CYP4V2, CYTH3, DCAF11, DCBLD2, DCPH1, DCTN4, DDHD2, DDRGK1, DDX27, DEGS1, DEGS2, DENND2B, DENND2D, DENND5B, DEPP1, DGKE, DHRS13, DHRS7, DHX58, DIO1, DNAJC1, DNAJC10,
DNAJC12, DNAL1, DNALI1, DNASE1L2, DOC2A, DOK7, DPYSL2, DPYSL3, DSC3, DST, DUSP16, DYNC1H1, DYNLRB2, EBAG9, EBF4, ECI1, EEF2K, EEIG1, EEIG2, EFHC1, EFNA1, EFNA5, EHD1, EIF4G3, ELAPOR2,
ELF3, ELK4, ELN, ELOVL2, ELOVL5, EMP1, ENAH, ENHO, ENO2, EPB41L5, EPHB3, EPHB6, EPM2AIP1, EPN3, EPOR, ERGIC1, ERICH3, ERLIN2, ERP29, ESR1, ETS1, F11R, F2R, F7, FAAH,
FAM107B, FAM110B, FAM110C, FAM169A, FAM171A1, FAM174A, FAM174B, FAM234B, FAM241A, FAM47E, FAM47E-STBD1, FAR1, FAT1, FBLL1, FBLN1, FBLN2, FBLN5, FBN2, FBP1, FBRS, FBXL7, FBXO32, FBXO36, FBXO4, FBXO41,
FCGRT, FERMT2, FGFR1, FGFR1OP2, FGFR3, FLNA, FLNB, FLOT1, FMN1, FMO2, FNDC3B, FNTA, FOXA1, FOXC1, FOXN3, FRS2, FRY, FSIP1, FSTL1, FUCA1, FXYD5, FYB2, FZD7, G6PC3, GABRE,
GALNT2, GAMT, GATA3, GATC, GATD3, GBP1, GBP2, GBP3, GDAP1, GDE1, GFER, GFRA1, GGA2, GHRH, GJA1, GLDC, GLG1, GLMP, GLS, GLYR1, GOLGA7, GPAT4, GPR161, GPR26, GPR83,
GPRC5B, GPX4, GPX8, GRAMD2B, GREB1, GREB1L, GRIA1, GRINA, GRK3, GSN, GSPT1, GSTO2, GUCD1, GUCY1A1, GUF1, H2AJ, H2BC5, HACD3, HAGH, HAPLN3, HAUS1, HDAC11, HDGF, HDGFL3, HEBP1,
HECTD2, HEG1, HEPACAM2, HES6, HEXIM1, HEXIM2, HGSNAT, HID1, HINT2, HK2, HLA-DRB1, HLA-DRB3, HLA-DRB4, HLA-DRB5, HMGA1, HR, HS6ST1, HSD17B2, HSDL2, HSH2D, HSP90AA1, HSP90AA4P, HSPA4, ICA1L, ICAM1,
IDNK, IFI35, IFT140, IFT46, IGDCC3, IGF1R, IGFBP2, IKBKB, IL17RB, IL33, IL6ST, IMPACT, INPP5J, INSYN2A, INTS10, IPMK, IQGAP1, IRF2BP2, IRF6, ISG15, ISG20L2, ISOC1, ITGB1, ITGB4, ITGB8,
ITPR1, ITPR2, IVD, JAK3, JMJD8, JUN, KAT6A, KATNIP, KCNE4, KCNF1, KCNJ8, KCTD1, KCTD3, KCTD6, KCTD9, KDM4B, KDM5B, KIF12, KIF13A, KIF16B, KIF22, KIF5C, KIFAP3, KISS1R, KITLG,
KLF6, KLF7, KLHDC9, KLHL42, KRT18, KRT222, KRT7, KSR2, LAMA3, LAMC1, LARP4, LCMT1, LDLR, LETM1, LETM2, LETMD1, LFNG, LGALS3, LGR4, LIMCH1, LIN7A, LINGO1, LMNA, LMNTD2, LMX1B,
LONRF2, LPCAT2, LPP, LRBA, LRP2, LRRC14, LSM1, LSM4, LTBP1, LY75, LY75-CD302, LYPD6, LYPD6B, LYPLA1, MACC1, MAFB, MAGED2, MAN2B1, MAOB, MAP1B, MAP3K6, MAP4K4, MAP9, MAPK13, MAPT,
MBNL1, MBTPS1, MCCC2, MCF2L, MCL1, MCRIP2, MDM2, MED13L, MEGF6, MET, METRN, METTL26, MFGE8, MGAT4A, MGP, MICAL3, MICOS10, MIEN1, MIMS2, MISP, MLPH, MMP17, MNDA, MOB1B, MPPED2,
MPZL1, MRAS, MREG, MRPL41, MRPS30, MRTFB, MSI2, MSMB, MSN, MST1, MST1L, MT1X, MT2A, MTCL1, MYB, MYL9, MYO5C, MYO9B, MZB1, MZT2A, MZT2B, N4BP3, NAA11, NAA38, NAB1,
NAMPT, NAPA, NAT1, NAT2, NAV3, NCOA7, NDP, NDRG2, NDUFAF6, NDUFS8, NECAB3, NECAP1, NECTIN2, NECTIN4, NEDD4L, NEURL1, NFATC4, NFIX, NFKBIZ, NFU1, NHERF1, NHLRC4, NKAIN1, NLK, NME3,
NNMT, NOS1AP, NOTCH1, NOTCH3, NOVA1, NPAS1, NPC2, NPNT, NRIP3, NSD3, NUCB2, NUCKS1, NUDT16L1, NXN, NXPH1, NXPH3, OAS3, OLFM2, ORMDL3, OSMR, P2RX4, P4HTM, PABPC4, PADI2, PAGR1,
PAIP2, PAM, PAN2, PARD6B, PATZ1, PAX8, PCBP2, PCDHB14, PCDHB16, PCDHB2, PCK2, PDE6B, PDE8B, PDGFRA, PDK2, PDLIM3, PDPK1, PDPK2P, PDZD2, PEAK1, PEBP1, PELI1, PFKP, PGLYRP2, PGR,
PHF12, PHGR1, PHYHD1, PI15, PIEZO2, PIGQ, PIGT, PIK3CA, PISD, PKIB, PLA2G12A, PLA2G4F, PLAGL1, PLBD1, PLCD4, PLCG2, PLEKHF2, PLEKHG1, PLIN5, PLPBP, PLPP5, PLS3, PLXDC2, PMEPA1, PNRC1,
PNRC2, PODXL, POLB, POLI, POLR2A, POLR3E, POLR3K, POMGNT1, PPL, PPM1A, PPM1H, PPP1CB, PPP1R13L, PPP1R14B, PPP1R3C, PRKAB1, PRKAR2B, PRKD3, PRKX, PRKY, PRLR, PRMT2, PRNP, PROM1, PROS1,
PRR15, PRRC2C, PRRT3, PRSS23, PRXL2B, PSMB2, PSMB4, PTDSS2, PTK7, PTMA, PTMS, PTP4A2, PTPMT1, PTPN13, PTPN14, PTPRQ, PVALB, PXDC1, PYHIN1, PYM1, QDPR, QKI, R3HDM2, RAB11FIP1, RAB11FIP3,
RAB17, RAB29, RAB30, RAB31, RABEP1, RAD21, RALGPS1, RAMP1, RAMP3, RANBP9, RANGRF, RAP1GAP, RAP1GDS1, RAP2B, RASAL2, RASEF, RASSF8, RBM24, RBMS1, RBMS3, RBPMS, RCAN1, REEP5, RELL1, RERG,
RESF1, RET, RETREG1, RFK, RGL1, RGMA, RGS16, RGS22, RHOBTB3, RHOH, RHPN1, RIC8B, RIN2, RIPK4, RITA1, RLN1, RLN2, RMDN1, RMND1, RND3, RNF145, RNF167, RNF170, RNF208, RNF24,
RNF43, RO60, ROBO2, ROCK2, ROGDI, RPH3AL, RPL13, RPL39L, RPS6KA3, RPS7, RSAD1, RSU1, RTN4RL1, RUNDC1, S100A1, S100A11, SACK1E, SAMD12, SAT1, SCAMP2, SCOC, SCPEP1, SCUBE1, SCUBE2, SDC1,
SDCBP, SDHB, SEC22C, SELENOI, SELENOT, SEMA3B, SEMA3F, SERP1, SERPINA5, SERPINA6, SERPINB6, SERPINE2, SERPING1, SERPINI1, SF3B3, SFMBT1, SFXN2, SGCE, SGCG, SGK3, SGPL1, SGPP1, SH3BGRL3, SH3GLB2, SIAH2,
SIDT1, SIGIRR, SIK3, SIN3A, SIRT3, SLC18A2, SLC1A2, SLC1A4, SLC25A35, SLC25A37, SLC25A4, SLC25A45, SLC27A2, SLC27A4, SLC2A10, SLC30A8, SLC34A2, SLC35E3, SLC38A1, SLC39A6, SLC43A3, SLC44A1, SLC44A4, SLC5A8, SLC6A4,
SLC7A4, SLC7A8, SLC9A1, SLFN11, SLFN13, SLPI, SMAD3, SMCO3, SMCO4, SMIM19, SMIM22, SMOC2, SNAPC2, SNRNP25, SNRPE, SNX10, SNX27, SOX12, SOX4, SOX5, SOX9, SPAG1, SPATA20, SPDEF, SPECC1L,
SPEF2, SPINK4, SPOP, SPR, SRARP, SRGAP1, SRI, ST6GAL1, STAR, STARD10, STC2, STEAP3, STK32B, STMN3, STOX1, STX6, SULT1A1, SULT1A2, SULT1A3, SULT1A4, SULT2B1, SUMO3, SURF1, SUSD3, SVIL,
SYBU, SYS1, SYT9, SYTL2, SYTL4, TACSTD2, TAGLN, TAGLN2, TAPT1, TARBP2, TAT, TBC1D12, TBC1D30, TBC1D9, TBX3, TCEA3, TCEAL9, TCF3, TCF4, TCF7L1, TCTN1, TEAD2, TENT2, TESMIN, TEX264,
TFAP2A, TFAP2B, TFAP4, TFF3, TGFB2, TGFBR1, TGFBR2, THRA, THRSP, THSD4, TLCD3B, TLCD5, TLE1, TLE3, TLE4, TLE5, TLE6, TM4SF1, TM7SF3, TMBIM6, TMC4, TMED7, TMED7-TICAM2, TMEM101, TMEM106C,
TMEM116, TMEM139, TMEM141, TMEM160, TMEM176A, TMEM219, TMEM229B, TMEM25, TMEM26, TMEM263, TMPRSS6, TMSB10, TMSB4X, TNC, TNFRSF21, TOX3, TP53BP2, TPBG, TPD52, TPGS1, TPM2, TPRG1, TPSG1, TRABD2B, TRIM45,
TRIM66, TRIOBP, TRIP6, TRMT10A, TRMT9B, TSHZ2, TSKU, TSPAN1, TSPAN13, TSPAN3, TSPAN5, TSPOAP1, TST, TTC36, TTC39C, TTC6, TTC8, TUBA1A, TUBAL3, TUBB3, TUBG2, TUSC1, TUSC2, TXNIP, TXNL4A,
UBE2E2, UBE2F, UBE2L6, UBFD1, UBXN10, UCN, UGCG, UGT2B10, UGT2B11, UGT2B15, UGT2B17, UGT2B28, UGT2B4, UGT2B7, ULK2, USP14, VANGL2, VAV3, VCAN, VDAC3, VEZF1, VIM, VIPR1, VPS13B, VSIG10,
VWA3A, WASF2, WASHC3, WASHC5, WBP11, WDR26, WDR5B, WFS1, WLS, WNT3, WWP1, WWTR1, XAB2, XBP1, XPNPEP3, XTBD1, YBX1, YBX3, YIPF6, YPEL3, ZBTB18, ZBTB20, ZCRB1, ZDHHC4, ZFP36,
ZFP36L2, ZFTRAF1, ZFX, ZFYVE16, ZHX1, ZMAT3, ZMPSTE24, ZMYND10, ZMYND8, ZNF24, ZNF385A, ZNF385B, ZNF407, ZNF428, ZNF48, ZNF503, ZNF516, ZNF532, ZNF639, ZNF664, ZNF688, ZNF689, ZNF703, ZNF771, ZSWIM4,
ZSWIM6, ZYX
